inositol phosphoceramide metabolic process
Schizosaccharomyces pombe, Gene Ontology annotations

The chemical reactions and pathways involving inositol phosphoceramides, any lipid with a phosphodiester bridge between an inositol residue and the ceramide group.

Identifier: GO:0006673
Synonyms: inositol phosphorylceramide metabolic process; inositol phosphorylceramide metabolism; inositolphosphoceramide metabolism
Parent terms: is a phospholipid metabolic process; is a sphingolipid metabolic process
Child terms with annotated genes: mannosyl-inositol phosphorylceramide metabolic process (8); mannosyl diphosphorylinositol ceramide metabolic process (1)
Aspect: biological process
Evidence codes: IBA biological aspect of ancestor; IEA electronic annotation

Genes annotated directly (2):
- imt1 (inositol phosphorylceramide mannosyltransferase activity Imt1): involved in, IEA
- kei1 (inositol phoshorylceramide synthase regulatory subunit Kei1): involved in, IEA; IBA

Further genes annotated to more specific terms (6):
- aur1 (inositol phosphorylceramide synthase Aur1)
- imt2 (mannosyltransferase Imt2)
- imt3 (mannosyltransferase Imt3)
- pvg2 (Golgi 4,6-pyruvylated galactose (PvGal) residue biosynthesis protein Pvg2)
- scs7 (sphingolipid alpha-hydroxylase)
- sur2 (sphingosine hydroxylase/sphingolipid delta-4 desaturase Sur2)
